# MP_ABNORMAL_REISSNER_MEMBRANE_MORPHOLOGY

Organism: Mus musculus
Source: MSigDB 2026.2.Mm, Mammalian Phenotype Ontology

any structural anomaly of the membrane which separates the cochlear duct from the vestibular canal, i.e. the endolymph of the scala media from the perilymph of the scala vestibuli; the Reissner membrane consists of squamous epithelial cells with microvilli toward the ductus, a basement membrane, and a thin layer of connective tissue toward the scala

Members (14):
Atp6v1b1, Cys1, Ids, Kcne1, Kcnj10, Kcnq1, Naglu, Phex, Pou3f4, S1pr2, Slc12a2, Slc26a4, Slc4a7, Tbx1

Exact source: MP:0006021
